# metanephric tubule development

Organism: Macaca mulatta
Source: Gene Ontology annotations
Aspect: biological process
Evidence codes: IEA electronic annotation

The progression of a metanephric tubule over time, from its initial formation to the mature structure. A metanephric tubule is an epithelial tube that is part of the metanephros.

Genes annotated directly (1):
- SOX9 (SRY-box transcription factor 9): involved in, IEA

Further genes annotated to more specific terms (8):
CALB1 HES1 HES5 LGR4 OSR1 PKD1 PKD2 UMOD

Identifier: GO:0072170
Parent terms: is a tube development; is a metanephric epithelium development
Child terms with annotated genes: metanephric tubule morphogenesis (5); metanephric nephron tubule development (9)
